Gene list: Female infertility due to oocyte meiotic arrest ORPHA:488191
Species: Homo sapiens
Database: Enrichr library Orphanet Augmented 2021
Set type: genes associated with a disease
Resource: http://www.orphadata.org/

Genes (103):
- ACAP1 (ArfGAP with coiled-coil, ankyrin repeat and PH domains 1)
- ACRBP (acrosin binding protein)
- AGBL2 (AGBL carboxypeptidase 2)
- AKNA (AT-hook transcription factor)
- ANKMY1 (ankyrin repeat and MYND domain containing 1)
- ARHGAP30 (Rho GTPase activating protein 30)
- ARMH1 (armadillo like helical domain containing 1)
- ARRDC5 (arrestin domain containing 5)
- BIN2 (bridging integrator 2)
- BTLA (B and T lymphocyte associated)
- C12orf42 (chromosome 12 open reading frame 42)
- C16orf54 (chromosome 16 open reading frame 54)
- CCDC146 (coiled-coil domain containing 146)
- CCDC88C (coiled-coil and HOOK domain protein 88C)
- CD2 (CD2 molecule)
- CD200R1 (CD200 receptor 1)
- CD244 (CD244 molecule)
- CD247 (CD247 molecule)
- CD3E (CD3 epsilon subunit of T-cell receptor complex)
- CD3G (CD3 gamma subunit of T-cell receptor complex)
- CD40LG (CD40 ligand)
- CD48 (CD48 molecule)
- CD5 (CD5 molecule)
- CD6 (CD6 molecule)
- CD8A (CD8 subunit alpha)
- CDH26 (cadherin 26)
- CLEC2D (C-type lectin domain family 2 member D)
- CXorf65 (chromosome X open reading frame 65)
- DAPP1 (dual adaptor of phosphotyrosine and 3-phosphoinositides 1)
- DEF6 (DEF6 guanine nucleotide exchange factor)
- DENND1C (DENN domain containing 1C)
- DENND2D (DENN domain containing 2D)
- DNAI2 (dynein axonemal intermediate chain 2)
- DNAJB13 (DnaJ heat shock protein family (Hsp40) member B13)
- DOCK8 (dedicator of cytokinesis 8)
- DPEP2 (dipeptidase 2)
- DTHD1 (death domain containing 1)
- ERP27 (endoplasmic reticulum protein 27)
- FCRL1 (Fc receptor like 1)
- FCRL3 (Fc receptor like 3)
- FCRL6 (Fc receptor like 6)
- FGD3 (FYVE, RhoGEF and PH domain containing 3)
- GBP5 (guanylate binding protein 5)
- GNLY (granulysin)
- GPR174 (G protein-coupled receptor 174)
- GZMH (granzyme H)
- HSF5 (heat shock transcription factor 5)
- HSH2D (hematopoietic SH2 domain containing)
- ICOS (inducible T cell costimulator)
- IL2RG (interleukin 2 receptor subunit gamma)
- IL5RA (interleukin 5 receptor subunit alpha)
- IRAG2 (inositol 1,4,5-triphosphate receptor associated 2)
- ITGAL (integrin subunit alpha L)
- JAML (junction adhesion molecule like)
- KLHL6 (kelch like family member 6)
- KLRB1 (killer cell lectin like receptor B1)
- KLRF1 (killer cell lectin like receptor F1)
- LAX1 (lymphocyte transmembrane adaptor 1)
- LCK (LCK proto-oncogene, Src family tyrosine kinase)
- LTB (lymphotoxin beta)
- LY9 (lymphocyte antigen 9)
- MAP4K1 (mitogen-activated protein kinase kinase kinase kinase 1)
- MS4A1 (membrane spanning 4-domains A1)
- NCR3 (natural cytotoxicity triggering receptor 3)
- NLRC3 (NLR family CARD domain containing 3)
- NOD2 (nucleotide binding oligomerization domain containing 2)
- OCM (oncomodulin)
- OR52N4 (olfactory receptor family 52 subfamily N member 4)
- P2RY10 (P2Y receptor family member 10)
- PATL2 (PAT1 homolog 2)
- PIK3R5 (phosphoinositide-3-kinase regulatory subunit 5)
- PTPN6 (protein tyrosine phosphatase non-receptor type 6)
- PYHIN1 (pyrin and HIN domain family member 1)
- RAB37 (RAB37, member RAS oncogene family)
- RHOH (ras homolog family member H)
- SCML4 (Scm polycomb group protein like 4)
- SELL (selectin L)
- SHISAL2A (shisa like 2A)
- SIDT1 (SID1 transmembrane family member 1)
- SKAP1 (src kinase associated phosphoprotein 1)
- SLAMF6 (SLAM family member 6)
- SLFN14 (schlafen family member 14)
- STAP1 (signal transducing adaptor family member 1)
- SYTL1 (synaptotagmin like 1)
- TAGAP (T cell activation RhoGTPase activating protein)
- TBC1D10C (TBC1 domain family member 10C)
- TBX21 (T-box transcription factor 21)
- TIGIT (T cell immunoreceptor with Ig and ITIM domains)
- TRAF3IP3 (TRAF3 interacting protein 3)
- TRAT1 (T cell receptor associated transmembrane adaptor 1)
- TRDC (T cell receptor delta constant)
- TRGC1 (T cell receptor gamma constant 1)
- TRGV10 (T cell receptor gamma variable 10 (non-functional))
- TTC16 (tetratricopeptide repeat domain 16)
- TTC24 (tetratricopeptide repeat domain 24)
- TUBB8 (tubulin beta 8 class VIII)
- TXK (TXK tyrosine kinase)
- UBASH3A (ubiquitin associated and SH3 domain containing A)
- VNN2 (vanin 2)
- WAS (WASP actin nucleation promoting factor)
- WEE2 (WEE2 oocyte meiosis inhibiting kinase)
- ZAP70 (zeta chain of T cell receptor associated protein kinase 70)
- ZBP1 (Z-DNA binding protein 1)
